purine ribonucleotide biosynthetic process
Dictyostelium discoideum, Gene Ontology annotations

The chemical reactions and pathways resulting in the formation of a purine ribonucleotide, a compound consisting of ribonucleoside (a purine base linked to a ribose sugar) esterified with a phosphate group at either the 3' or 5'-hydroxyl group of the sugar.

Identifier: GO:0009152
Synonyms: purine ribonucleotide anabolism; purine ribonucleotide biosynthesis; purine ribonucleotide formation; purine ribonucleotide synthesis
Parent terms: is a purine nucleotide biosynthetic process; is a purine ribonucleotide metabolic process; is a ribonucleotide biosynthetic process
Child terms with annotated genes: AMP biosynthetic process (5); cAMP biosynthetic process (3); ADP biosynthetic process (1); GMP biosynthetic process (3); cGMP biosynthetic process (2); GTP biosynthetic process (4); IMP biosynthetic process (9); ATP biosynthetic process (10); GDP biosynthetic process (1); purine ribonucleotide salvage (5)
Aspect: biological process
Evidence codes: IEA electronic annotation

Genes annotated directly (1):
- purB (adenylosuccinate lyase): involved in, IEA

Further genes annotated to more specific terms (34):
acaA, ndkM, atp5C1, purN, hprT, ndkC-1, purD, sgcA, atp6, purF, DDB_G0268360, gmkA, snfA, atp5e, adkA, ndkC-2, atp5O, purL, gcA, atp5b, guaA, DDB_G0287985, amdA, purC/E, purH,
atp1, atp9, aprt, purA, acrA, DDB_G0283015, adk, guaB, atp5D
